Term: cerebrospinal fluid
Species: Rattus norvegicus
Database: TISSUES (Jensen lab), knowledge channel; confidence from 1 to 5
Description: The serumlike fluid that circulates through the ventricles of the brain, the cavity of the spinal cord, and the subarachnoid space, functioning in shock absorption. A liquid that is comparable to serum but contains less dissolved material, that is secreted from the blood into the lateral ventricles of the brain by the choroid plexus, circulates through the ventricles to the spaces between the meninges about the brain and spinal cord, and is resorbed into the blood through the subarachnoid sinuses, and that serves chiefly to maintain uniform pressure within the brain and spinal cord.
Identifier: BTO:0000237
Parent terms: part of subarachnoid space; part of spinal cord
Aspect: BrendaTissueOBO

Genes annotated directly (1):
- Ptgds (prostaglandin D2 synthase): confidence 4, UniProtKB-RC
